Organism: Rattus norvegicus
Source: Gene Ontology annotations
Aspect: biological process
Evidence codes: ISO sequence orthology

Genes annotated directly (1):
- Bmp2 (bone morphogenetic protein 2): involved in, ISO

GO term: negative regulation of calcium-independent cell-cell adhesion
Any process that stops, prevents, or reduces the frequency, rate or extent of calcium-independent cell-cell adhesion.
Identifier: GO:0051042
Synonyms: down regulation of calcium-independent cell-cell adhesion; down-regulation of calcium-independent cell-cell adhesion; downregulation of calcium-independent cell-cell adhesion
Parent terms: is a negative regulation of cell-cell adhesion; is a regulation of calcium-independent cell-cell adhesion
Regulates: negatively regulates calcium-independent cell-cell adhesion
